Organism: Homo sapiens
Source: GenCC gene-disease validity submissions

Genes (1):
- RHO (rhodopsin): strong (autosomal dominant, Labcorp Genetics (formerly Invitae)) PMID:8358437 PMID:9888392; definitive (autosomal dominant, G2P) PMID:7846071 PMID:8358437; strong (autosomal dominant, PanelApp Australia) PMID:1303237 PMID:18487375

Disease: congenital stationary night blindness autosomal dominant 1
Identifier: MONDO:0012498
